Organism: Rattus norvegicus
Source: Rat Genome Database, Mammalian Phenotype annotations

Genes whose perturbation gives this phenotype (1):
- Nmb (neuromedin B): PMID:7823417

Phenotype: excessive scratching
compulsive scraping of the skin, usually with the nails
Identifier: MP:0001412
Parent terms: is a stereotypic behavior; is a abnormal grooming behavior
